# osteocyte

Organism: Homo sapiens
Source: Harmonizome dataset GeneRIF Biological Term Annotations
Set type: biological term
Association: gene-biological term associations from literature-supported statements describing functions of genes
Measurement: association by literature curation

A cell that is characteristic of adult bone and is isolated in a lacuna of the bone substance. (BRENDA Tissue and Enzyme Source Ontology, BTO_0002038)

Genes (8):
CA2, DMP1, FGF2, NOS2, SFRP1, SOST, TGFB3, TP53
